glioma upregulated
Homo sapiens, miEAA, Published Diseases mature

microRNAs (59):
hsa-let-7d-3p, hsa-let-7f-2-3p, hsa-miR-1178-3p, hsa-miR-1180-3p, hsa-miR-1207-3p, hsa-miR-1282, hsa-miR-132-5p, hsa-miR-145-5p, hsa-miR-151a-3p, hsa-miR-151a-5p, hsa-miR-181a-3p, hsa-miR-182-5p, hsa-miR-1825, hsa-miR-183-3p, hsa-miR-186-5p, hsa-miR-1909-3p, hsa-miR-190a-5p, hsa-miR-191-5p, hsa-miR-1910-5p, hsa-miR-1914-5p, hsa-miR-193a-5p, hsa-miR-198, hsa-miR-199b-5p, hsa-miR-215-5p, hsa-miR-218-5p,
hsa-miR-219a-1-3p, hsa-miR-22-5p, hsa-miR-25-5p, hsa-miR-29c-5p, hsa-miR-30a-5p, hsa-miR-328-3p, hsa-miR-345-5p, hsa-miR-361-5p, hsa-miR-362-5p, hsa-miR-373-3p, hsa-miR-378a-5p, hsa-miR-384, hsa-miR-422a, hsa-miR-432-3p, hsa-miR-502-5p, hsa-miR-505-3p, hsa-miR-513c-5p, hsa-miR-520a-3p, hsa-miR-523-5p, hsa-miR-525-3p, hsa-miR-548g-3p, hsa-miR-571, hsa-miR-581, hsa-miR-582-5p, hsa-miR-584-5p,
hsa-miR-614, hsa-miR-623, hsa-miR-629-5p, hsa-miR-632, hsa-miR-637, hsa-miR-7-1-3p, hsa-miR-758-3p, hsa-miR-942-5p, hsa-miR-99a-5p
